Disease: heroin abuse
Species: Homo sapiens
Database: DisGeNET, curated associations
UMLS: C0600241
Class: Mental or Behavioral Dysfunction

Associated genes (9):
- DRD2 (dopamine receptor D2): score 0.32; CTD; 1 papers
- OPRM1 (opioid receptor mu 1): score 0.32; CTD; 1 papers
- BDNF (brain derived neurotrophic factor): score 0.31; CTD; 1 papers
- GABRA2 (gamma-aminobutyric acid type A receptor subunit alpha2): score 0.30; CTD; 1 papers
- LEP (leptin): score 0.30; CTD; 1 papers
- NGF (nerve growth factor): score 0.30; CTD; 1 papers
- POMC (proopiomelanocortin): score 0.30; CTD; 1 papers
- ADIPOQ (adiponectin, C1Q and collagen domain containing): score 0.30; CTD; 1 papers
- RETN (resistin): score 0.30; CTD; 1 papers
